Gene set: oocytes lack nucleus WBPhenotype:0001956
Species: Caenorhabditis elegans
Database: WormEnrichr library Phenotypes WormBase 2018
Set type: genes associated with a phenotype

Genes (117):
ani-2, aos-1, apb-1, arf-1, asb-1, atad-3, atln-1, atp-1, atp-3, atp-4, C37C3.2, C47G2.3, cap-1, ccf-1, ccm-3, cct-2, cct-4, cct-7, cct-8, chc-1, copd-1, dlc-1, dyn-1, E03H4.8, efr-3,
egl-45, erfa-3, erm-1, F01G10.9, F21D5.7, F49C12.12, F59C6.12, fars-1, hmgr-1, hmgs-1, hrpr-1, hsp-4, imb-3, kars-1, kdp-1, kin-18, kin-19, let-607, let-754, lin-3, lin-41, lin-45, mdt-15, mrps-10, mup-2,
ndub-10, noca-1, nud-1, orai-1, ostd-1, paa-1, pars-1, pas-3, pas-5, pas-6, pat-10, pat-3, pat-4, pbs-1, pbs-2, pbs-5, pcf-11, perm-5, pes-8, plc-1, ppk-1, ran-1, ran-2, rga-3, rpl-11.1,
rpl-21, rpl-24, rpl-4, rpn-1, rpn-2, rpn-3, rpn-6.1, rpn-7, rps-2, rps-24, rpt-1, rpt-3, rpt-4, rpt-5, sar-1, sec-12, sec-24.1, sec-61.A, spcs-2, spcs-3, T07A9.14, tads-1, tba-1, tbg-1, timm-23,
tomm-40, ttr-14, uba-1, ubq-1, vha-1, vha-10, vha-12, vha-13, vha-14, vha-16, vha-19, vha-2, vha-4, vha-8, wee-1.3, Y57E12AL.6, ykt-6
